PMC4604343-supp Gad.269118.115 SuppTable 1.xlsx-Gene List-TFEB Responsive Genes TFEB
Homo sapiens, Enrichr library Rummagene transcription factors

Study: PMC4604343
Set type: gene sets mined from supplementary tables of open-access papers
Resource: https://rummagene.com/

Genes (20):
ATG9B ATP6V0D2 ATP6V0E1 ATP6V1D ATP6V1H CLCN7 CTSA CTSB CTSD CTSF LAMP1 MAP1LC3B MAP1LC3B2 MCOLN1 SQSTM1 UVRAG VPS11 VPS18 VPS8 WIPI1
